Organism: Homo sapiens
Source: ChEA3, Enrichr query co-occurrence library
Content: the 300 genes that most often appear with the factor in gene lists submitted for enrichment analysis

Co-occurring genes (299):
EGR1, ZNF583, ZNF470, ZFP28, ZNF542P, ZNF528, DLEC1, HHAT, ZNF606, ZNF667, ZNF626, ZNF577, NCOA3, DDR2, PIGU, SMIM29, ZNF793, PXDN, GDF15, ZIK1, MLF2, ZSCAN18, ARHGAP42, CXCL10, VSIG2,
CADPS2, ZNF610, AURKB, ZNF419, THBS1, IFIT3, HOOK2, ZNF880, ZNF471, TXNIP, HOOK1, ABCB1, ZNF300, LRIG1, CHD6, MELTF, KLF2, PLK2, ZNF350, ZNF568, SATB1, PDPK1, EFNA2, FMO4, DUSP12,
ZNF844, FOXP1, FGFR1, DPYSL2, ZNF772, SGK1, PTP4A3, FOS, CYP1B1, ZNF571, ZNF347, ZNF677, ATF3, CPA4, PGF, ZNF329, PCDHGA5, RHOB, TCF7L2, ZNF404, SYNE3, BHLHE40, ZNF570, COLEC11, SOCS2,
ZNF615, ZNF468, ZNF829, SGK3, MECOM, TRAF3, KLF4, DHX8, POLR1G, NRP1, ARID5B, OSER1, TINAGL1, FEM1C, ZNF682, ZNF43, LGALS12, KCNMA1, ANKRD1, ZNF502, CYBRD1, JUN, ZFP82, ZNF461, ZNF135,
ZNF83, FOSB, CCN2, SERPINB8, PCDHB16, POPDC1, KLF6, ZNF737, ZNF585B, ZNF585A, ZNF701, ZNF256, MRTFA, CD36, ARRDC4, MYADM, PKN1, TAGLN, PHACTR1, ID4, ZNF549, MAP1B, JAG1, SLC7A11, PLPP3,
CHEK2, ARRDC3, VCAN, ZNF501, ZNF132, EPB41L3, S1PR1, FZD9, BCAT1, ZFP3, HDAC9, EPSTI1, CRIM1, ZNF420, ZNF813, GADD45B, NEGR1, LPAR1, NFIX, EDN1, ENPP2, NDRG1, ZNF529, LIFR, CTDSP2,
CXCR4, TNS1, KIT, BIRC3, ZNF274, ZEB2, NR4A2, CPAMD8, ADAM12, EPAS1, NFKBIZ, ZNF253, VLDLR, PLPPR3, TGFB2, PREX1, SLIT2, SAMD9L, TRANK1, CITED2, CELSR1, MYC, ZNF331, ZNF284, TP53INP1,
ZNF426, ZNF600, PRNP, NEXN, CACNA1A, PCDH7, SPARC, ZFPM2, LGALSL, PAEP, ZNF649, PTGS2, BMF, FLI1, ANK3, KCTD11, PCDH9, ADRB2, DUSP5, ZNF415, ZNF345, ZNF134, NIBAN1, BCL2L11, FAT4,
HSPB6, EFEMP1, NID2, ZNF607, ZNF416, ZNF578, ZNF573, ARL4C, BCL2, SAMHD1, CA2, TSPAN2, SLC2A3, CRISPLD2, ICAM1, TPM1, SLC16A6, PIK3R1, SORBS1, GFRA1, ZNF879, ZNF154, ZNF486, PTGS1, PDK4,
HAPLN3, DDIT4, STC2, TOB1, PDE4D, FST, PDZD2, CPQ, ZNF432, ZNF608, PRKCSH, ABCA1, NR4A3, NAPSA, SERTAD1, ARHGAP20, ROBO1, LCOR, TRIM22, ZNF485, ZNF763, SCN9A, AHNAK, HECA, DYSF,
NFE2L3, CSRNP1, EBF1, GPX3, BCL6, SETBP1, ZNF155, ZNF433, ZNF493, ZNF559, ZNF418, CYP21A2, SOAT1, ID3, INSIG1, CREB5, CCND2, SYNM, IRS2, EGFR, LIF, MAST4, ANXA1, ZNF75A, ZNF567,
TOX2, GPR176, POLR1B, LOXL2, DPYSL4, ZFP30, AKAP12, PRDM1, C1QTNF1, NRXN3, NOVA1, GHR, ANGPTL4, NEURL1, MAMDC2, ZNF480, ZNF140, ZNF790, ZNF845, KLF7, GBP2, CADM1, ABTB3, DDIT3

Transcription factor: ZNF582 (zinc finger protein 582)
